# adenosine monophosphate deaminase deficiency pathway

Organism: Homo sapiens
Source: Rat Genome Database Pathway Ontology annotations
Evidence codes: EXP inferred from experiment

A rare recessive metabolic disorder arising from alteration in the purine metabolic pathway.

Genes annotated directly: EXP from SMPDB (37):
- NUDT5 (nudix hydrolase 5)
- ATAD1 (ATPase family AAA domain containing 1)
- GMPR (guanosine monophosphate reductase)
- ADCY10 (adenylate cyclase 10)
- PDE10A (phosphodiesterase 10A)
- RRM1 (ribonucleotide reductase catalytic subunit M1)
- AMPD1 (adenosine monophosphate deaminase 1)
- IMPDH1 (inosine monophosphate dehydrogenase 1)
- GUCY1A2 (guanylate cyclase 1 soluble subunit alpha 2)
- ADSL (adenylosuccinate lyase)
- GART (phosphoribosylglycinamide formyltransferase, phosphoribosylglycinamide synthetase, phosphoribosylaminoimidazole synthetase)
- ATIC (5-aminoimidazole-4-carboxamide ribonucleotide formyltransferase/IMP cyclohydrolase)
- NT5C2 (5'-nucleotidase, cytosolic II)
- PNP (purine nucleoside phosphorylase)
- PAICS (phosphoribosylaminoimidazole carboxylase and phosphoribosylaminoimidazolesuccinocarboxamide synthase)
- NME6 (NME/NM23 nucleoside diphosphate kinase 6)
- AK1 (adenylate kinase 1)
- GDA (guanine deaminase)
- GUK1 (guanylate kinase 1)
- PRPS1L1 (phosphoribosyl pyrophosphate synthetase 1 like 1)
- PFAS (phosphoribosylformylglycinamidine synthase)
- ADA (adenosine deaminase)
- APRT (adenine phosphoribosyltransferase)
- RRM2 (ribonucleotide reductase regulatory subunit M2)
- PDE4D (phosphodiesterase 4D)
- ITPA (inosine triphosphatase)
- HPRT1 (hypoxanthine phosphoribosyltransferase 1)
- GMPS (guanosine monophosphate synthase)
- ADSS2 (adenylosuccinate synthase 2)
- GUCY1B1 (guanylate cyclase 1 soluble subunit beta 1)
- NUDT2 (nudix hydrolase 2)
- ENTPD5 (ectonucleoside triphosphate diphosphohydrolase 5)
- PPAT (phosphoribosyl pyrophosphate amidotransferase)
- XDH (xanthine dehydrogenase)
- TXN (thioredoxin)
- DGUOK (deoxyguanosine kinase)
- ENTPD8 (ectonucleoside triphosphate diphosphohydrolase 8)

Identifier: PW:0001779
Parent terms: is a inborn error of purine-pyrimidine metabolism pathway
